Relations of Homo sapiens BEX2 in curated interaction databases, through Pathway Commons

BEX2 interacts with ACAD11 (BioGRID) [PMID 33961781]; AKAP9 (IntAct/BioGRID) [PMID 32296183]; AURKA (IntAct/BioGRID) [PMID 25640309]; BCAR3 (IntAct/BioGRID) [PMID 25640309]; BLZF1 (IntAct/BioGRID) [PMID 25416956, 32296183]; BORCS6 (IntAct/BioGRID) [PMID 32296183]; BRMS1 (IntAct/BioGRID) [PMID 25640309]; CALCOCO2 (IntAct/BioGRID) [PMID 25416956]; CCDC197 (IntAct/BioGRID) [PMID 32296183]; CCDC57 (IntAct/BioGRID) [PMID 32296183]; CCDC85B (IntAct/BioGRID/HPRD) [PMID 16189514]; CCDC88B (IntAct/BioGRID) [PMID 32296183]; CDR2 (IntAct/BioGRID) [PMID 32296183]; CEP70 (IntAct/BioGRID) [PMID 25416956, 32296183]; COG4 (IntAct/BioGRID) [PMID 32296183]; CTAG1A (IntAct/BioGRID) [PMID 32296183]; CTAG1B (IntAct/BioGRID) [PMID 32296183]; CUL2 (BioGRID) [PMID 33299012]; CYSRT1 (IntAct/BioGRID) [PMID 32296183]; DYNC1H1 (IntAct) [PMID 32814053]; EXOC8 (IntAct/BioGRID) [PMID 32296183]; FEM1B (BioGRID) [PMID 33299012]; FGFR2 (IntAct/BioGRID) [PMID 25640309]; FSD2 (IntAct/BioGRID) [PMID 25416956]; FST (IntAct/BioGRID) [PMID 32296183].
BEX2 interacts with GPRASP3 (IntAct/BioGRID) [PMID 32296183]; HSF2BP (IntAct/BioGRID) [PMID 32296183]; HSPB2 (IntAct/BioGRID) [PMID 32296183]; HSPB2-C11orf52 (BioGRID) [PMID 32296183]; KIF23 (BioGRID) [PMID 31586073]; KLHL20 (BioGRID) [PMID 32296183]; KLK6 (IntAct) [PMID 32814053]; KNSTRN (IntAct/BioGRID) [PMID 32296183]; KRT15 (IntAct/BioGRID) [PMID 25416956]; KRT19 (IntAct/BioGRID) [PMID 32296183]; KRT27 (IntAct/BioGRID) [PMID 32296183]; KRT31 (IntAct/BioGRID) [PMID 25416956, 32296183]; KRT34 (IntAct/BioGRID) [PMID 32296183]; KRT38 (IntAct/BioGRID) [PMID 25416956]; KRT39 (IntAct/BioGRID) [PMID 32296183]; KRT40 (IntAct/BioGRID) [PMID 25416956]; KRT6A (IntAct/BioGRID) [PMID 32296183]; KRT75 (IntAct/BioGRID) [PMID 32296183]; KRTAP10-8 (IntAct/BioGRID) [PMID 25416956, 32296183]; KRTAP11-1 (IntAct/BioGRID) [PMID 32296183]; KRTAP12-2 (IntAct/BioGRID) [PMID 32296183]; KRTAP2-3 (BioGRID) [PMID 32296183]; KRTAP2-4 (IntAct/BioGRID) [PMID 32296183]; KRTAP21-2 (IntAct/BioGRID) [PMID 32296183]; KRTAP3-3 (IntAct/BioGRID) [PMID 32296183].
BEX2 interacts with KRTAP4-12 (IntAct/BioGRID/HPRD) [PMID 16189514]; KRTAP5-9 (IntAct/BioGRID) [PMID 25416956]; KRTAP6-2 (IntAct/BioGRID) [PMID 32296183]; KRTAP6-3 (BioGRID) [PMID 32296183]; LCN2 (IntAct/BioGRID) [PMID 32296183]; LDB1 (BioGRID) [PMID 16314316]; LDOC1 (IntAct/BioGRID) [PMID 32296183]; LMO2 (BioGRID/HPRD) [PMID 16314316]; LZTS2 (IntAct/BioGRID) [PMID 25416956]; MAGEA11 (IntAct/BioGRID/HPRD) [PMID 16189514, 25416956]; MAGEA2 (IntAct/BioGRID) [PMID 32296183]; MAGEA2B (IntAct/BioGRID) [PMID 32296183]; MAGEA4 (BioGRID) [PMID 25416956]; MDFI (IntAct/BioGRID) [PMID 32296183]; MIPOL1 (IntAct/BioGRID) [PMID 25416956]; MKRN3 (IntAct/BioGRID) [PMID 25416956, 32296183]; MORN3 (IntAct/BioGRID) [PMID 32296183]; MRPL38 (IntAct/BioGRID) [PMID 32296183]; MSS51 (IntAct/BioGRID) [PMID 32296183]; MTUS2 (IntAct/BioGRID) [PMID 30886144, 32296183]; NECAB2 (IntAct/BioGRID) [PMID 25416956]; NFKBID (IntAct/BioGRID) [PMID 32296183]; OIP5 (IntAct/BioGRID) [PMID 32296183]; OMP (HPRD) [PMID 12054873]; PIK3CA (IntAct/BioGRID) [PMID 25640309].
BEX2 interacts with PLA2G10 (IntAct/BioGRID) [PMID 32296183]; PLEKHG4 (IntAct/BioGRID) [PMID 32296183]; PNMA1 (IntAct/BioGRID) [PMID 25416956]; PPM1D (IntAct/BioGRID) [PMID 25640309]; PRDM14 (IntAct/BioGRID) [PMID 25416956]; PRKAR1A (IntAct) [PMID 20195357]; PRMT6 (BioGRID) [PMID 33961781]; PTPN11 (IntAct/BioGRID) [PMID 27229929]; ROPN1L (IntAct/BioGRID) [PMID 32296183]; S100A2 (BioGRID) [PMID 33961781]; S100A4 (BioGRID) [PMID 33961781]; S100P (BioGRID) [PMID 33961781]; SERTAD3 (IntAct/BioGRID) [PMID 32296183]; SMYD2 (BioGRID) [PMID 33961781]; SPRED1 (IntAct/BioGRID) [PMID 32296183]; SPRY3 (IntAct/BioGRID) [PMID 32296183]; SSX2IP (IntAct/BioGRID) [PMID 25416956]; SYCE1 (IntAct/BioGRID) [PMID 32296183]; TACC3 (IntAct/BioGRID) [PMID 32296183]; TAF1 (BioGRID) [PMID 16314316]; TRAF1 (IntAct/BioGRID) [PMID 25416956]; TRAF2 (IntAct/BioGRID) [PMID 25416956, 32296183]; TRIM27 (IntAct/BioGRID) [PMID 25416956]; TRIM42 (IntAct/BioGRID) [PMID 25416956]; TRIM69 (IntAct/BioGRID) [PMID 32296183].
BEX2 interacts with TRIM73 (BioGRID) [PMID 32296183]; TRIM74 (IntAct) [PMID 32296183]; TRIP6 (IntAct/BioGRID) [PMID 32296183]; USHBP1 (IntAct/BioGRID) [PMID 32296183]; VHL (BioGRID) [PMID 35205757]; VPS28 (IntAct/BioGRID) [PMID 32296183]; ZDHHC17 (IntAct/BioGRID) [PMID 24705354]; ZNF19 (IntAct/BioGRID) [PMID 32296183]; ZNG1A (BioGRID) [PMID 33961781].
BEX2 is in a complex with LDB1 (CORUM) [PMID 16314316]; LMO2 (CORUM) [PMID 16314316]; NHLH2 (CORUM) [PMID 16314316].